Compound: XMU-MP-1
Species: Homo sapiens
Database: Probes & Drugs

Targets (21):
- STK4 (serine/threonine kinase 4): inhibitor; biochemical pActivity 6.31; cellular pActivity 6.98
- TAOK1 (TAO kinase 1): biochemical pActivity 6.76
- MAP3K3 (mitogen-activated protein kinase kinase kinase 3): biochemical pActivity 7.52
- STK24 (serine/threonine kinase 24): biochemical pActivity 7.55
- ABL1 (ABL proto-oncogene 1, non-receptor tyrosine kinase): biochemical pActivity 7.75
- AURKA (aurora kinase A): biochemical pActivity 7.8
- AURKB (aurora kinase B): biochemical pActivity 7.56
- MAP3K2 (mitogen-activated protein kinase kinase kinase 2): biochemical pActivity 7.41
- STK3 (serine/threonine kinase 3): inhibitor; biochemical pActivity 6.79; cellular pActivity 6.62
- TAOK2 (TAO kinase 2): biochemical pActivity 6.94
- PIP5K1C (phosphatidylinositol-4-phosphate 5-kinase type 1 gamma): biochemical pActivity 6.74
- DCLK1 (doublecortin like kinase 1): biochemical pActivity 7.57
- PIK3CA (phosphatidylinositol-4,5-bisphosphate 3-kinase catalytic subunit alpha): biochemical pActivity 7.47
- ULK2 (unc-51 like autophagy activating kinase 2): biochemical pActivity 7.42
- JAK1 (Janus kinase 1): biochemical pActivity 7.54
- STK26 (serine/threonine kinase 26): biochemical pActivity 7.68
- PIP4K2C (phosphatidylinositol-5-phosphate 4-kinase type 2 gamma): biochemical pActivity 7.47
- TAOK3 (TAO kinase 3): biochemical pActivity 6.4
- PIK3CG (phosphatidylinositol-4,5-bisphosphate 3-kinase catalytic subunit gamma): biochemical pActivity 7.75
- TYK2 (tyrosine kinase 2): biochemical pActivity 7.44
- RIPK4 (receptor interacting serine/threonine kinase 4): biochemical pActivity 6.85
